Set: absent lymph nodes
Species: Mus musculus (genes given as human orthologs)
Database: Harmonizome dataset MPO Gene-Phenotype Associations
Description: absence of the oval or bean shaped bodies located along the lymphatic system that consist of densely packed lymphocytes, lymph fluid and connective tissue; these are the sites where acquired immune responses are launched (Mammalian Phenotype Ontology, MP_0008024)
Link: http://www.informatics.jax.org/searches/Phat.cgi?id=MP:0008024
Set type: phenotype
Association: gene-phenotype associations from phenotyping studies of knockout mice
Measurement: association by various assays depending on phenotype

Genes (14):
IL7, LTA, RELB, JAK3, RORC, ID2, COL10A1, IKZF1, MAP3K14, TNFSF11, CXCR5, TNFRSF11A, TNF, LTB
